# cerebrospinal fluid secretion

Organism: Rattus norvegicus
Source: Gene Ontology annotations
Aspect: biological process
Evidence codes: ISO sequence orthology

The regulated release of cerebrospinal fluid (CSF) from the choroid plexus of the lateral, third and fourth ventricles. The cerebrospinal fluid is a clear liquid that located within the ventricles, spinal canal, and subarachnoid spaces.

Genes annotated directly (5):
- Aqp1 (aquaporin 1): involved in, ISO
- Aqp4 (aquaporin 4): involved in, ISO
- Celsr2 (cadherin, EGF LAG seven-pass G-type receptor 2): acts upstream of or within, ISO
- Slc4a5 (solute carrier family 4 member 5): acts upstream of or within, ISO
- Tp73 (tumor protein p73): acts upstream of or within, ISO

Identifier: GO:0033326
Synonyms: CSF secretion
Parent terms: is a body fluid secretion; is a secretion by tissue
